Organism: Homo sapiens
Source: miEAA, miRPathDB GO Molecular function mature

microRNAs (23):
hsa-let-7f-2-3p hsa-miR-103a-3p hsa-miR-145-5p hsa-miR-15a-5p hsa-miR-15b-5p hsa-miR-16-5p hsa-miR-181a-5p hsa-miR-181c-5p hsa-miR-18a-5p hsa-miR-195-5p hsa-miR-199a-5p hsa-miR-200a-3p hsa-miR-21-5p hsa-miR-27a-3p hsa-miR-27b-3p hsa-miR-29b-3p hsa-miR-323a-3p hsa-miR-33a-3p hsa-miR-422a hsa-miR-424-5p hsa-miR-497-5p hsa-miR-541-5p hsa-miR-590-5p

microRNA set: transforming growth factor beta receptor binding
